GO term: sphingolipid metabolic process
Species: Xenopus laevis
Database: Gene Ontology annotations
Description: The chemical reactions and pathways involving sphingolipids, any of a class of lipids containing the long-chain amine diol sphingosine or a closely related base (a sphingoid).
Identifier: GO:0006665
Synonyms: sphingolipid metabolism
Parent terms: is a lipid metabolic process
Child terms with annotated genes: ceramide metabolic process (38); sphingomyelin metabolic process (3); glycosphingolipid metabolic process (19); sphingolipid biosynthetic process (36); sphingolipid catabolic process (15); sphingoid metabolic process (5)
Aspect: biological process
Evidence codes: IEA electronic annotation

Genes annotated directly: acts upstream of or within, IEA (26):
- acer2.S (alkaline ceramidase 2 S homeolog)
- sftpb.L (surfactant, pulmonary-associated protein B L homeolog)
- acer2.L (alkaline ceramidase 2 L homeolog)
- sptssa.L (serine palmitoyltransferase small subunit A L homeolog)
- cers5.L (ceramide synthase 5 L homeolog)
- sptssb.L (serine palmitoyltransferase small subunit B L homeolog)
- smpd3.S (sphingomyelin phosphodiesterase 3 S homeolog)
- cers1.L (ceramide synthase 1 L homeolog)
- st8sia1.L (ST8 alpha-N-acetyl-neuraminide alpha-2,8-sialyltransferase 1 L homeolog)
- acer3.S (alkaline ceramidase 3 S homeolog)
- acer3.L (alkaline ceramidase 3 L homeolog)
- cers1.S (ceramide synthase 1 S homeolog)
- cers2.S (ceramide synthase 2 S homeolog)
- ugcg.L (UDP-glucose ceramide glucosyltransferase L homeolog)
- cers5.S (ceramide synthase 5 S homeolog)
- cers3.L (ceramide synthase 3 L homeolog)
- acer1.L (alkaline ceramidase 1 L homeolog)
- cers6.L (ceramide synthase 6 L homeolog)
- psap.L (prosaposin (variant Gaucher disease and variant metachromatic leukodystrophy) L homeolog)
- gba1.L (glucosylceramidase beta 1 L homeolog)
- ugcg.S (UDP-glucose ceramide glucosyltransferase S homeolog)
- smpd5l.S (sphingomyelin phosphodiesterase 5-like S homeolog)
- sptssa.S (serine palmitoyltransferase small subunit A S homeolog)
- smpd3.L (sphingomyelin phosphodiesterase 3 L homeolog)
- psap.S (prosaposin (variant Gaucher disease and variant metachromatic leukodystrophy) S homeolog)
- cers3.S (ceramide synthase 3 S homeolog)

Further genes annotated to more specific terms (35):
ormdl2.L, asah2.L, kdsr.L, fa2h.L, degs3.S, st3gal1.S, naga.S, smpd1.L, b3gnt5.S, fa2h.S, st3gal1.L, smpd4.L, degs2.L, sptlc1.L, b3gnt5.L, st3gal8.S, gla.S, degs1.L, ormdl1.L, gm2a.L, degs3.L, st3gal2.L, glb1l.L, st3gal8.L, smpdl3a.L,
ormdl2.S, galc.L, st3gal2.S, ormdl1.S, gm2a.S, degs1.S, gba2.S, samd8.S, naga.L, st6galnac6.S
